microRNA set: NONMMUG001767
Species: Mus musculus
Database: miEAA, NPInter mature

microRNAs (7):
mmu-miR-486a-5p mmu-miR-218-5p mmu-miR-329-3p mmu-miR-5129-3p mmu-miR-154-5p mmu-miR-153-3p mmu-miR-448-3p
